# positive regulation of ureteric bud formation

Organism: Danio rerio
Source: Gene Ontology annotations
Aspect: biological process
Evidence codes: ISS sequence or structural similarity

Any process that increases the rate or extent of the developmental process pertaining to the initial formation of the ureteric bud from the Wolffian duct.

Genes annotated directly (1):
- gdnfa (glial cell derived neurotrophic factor a): involved in, ISS

Identifier: GO:0072107
Parent terms: is a regulation of ureteric bud formation; is a positive regulation of animal organ morphogenesis; is a positive regulation of epithelial tube formation
Regulates: positively regulates ureteric bud formation
